OSTEOCHONDRODYSPLASIA, COMPLEX LETHAL, SYMOENS-BARNES-GISTELINCK TYPE
Rattus norvegicus, Rat Genome Database disease ontology annotations

A disease displaying severe skeletal osteopenia, microcephaly, multiple fractures, and congenital anomalies including ascites, pleural effusion, and intracranial ventriculomegaly. (OMIM)

Identifier: DOID:9000260
Synonyms: COMPLEX LETHAL OSTEOCHONDRODYSPLASIA; OCLSBG; Symoens-Barnes-Gistelinck type of complex lethal osteochondrodysplasia; TAPT1-related condition
Parent terms: is a osteochondrodysplasia
Evidence codes: ISO sequence orthology

Genes annotated directly (1):
- Tapt1 (transmembrane anterior posterior transformation 1): ISO from OMIM; ISO from ClinVar PMID:25741868
